microRNA set: negative regulation of cell migration involved in sprouting angiogenesis (GO:0090051)
Species: Rattus norvegicus
Database: miEAA, GO Annotations indirect mature

microRNAs (8):
rno-miR-107-3p rno-miR-135a-5p rno-miR-146a-5p rno-miR-34a-3p rno-miR-133a-5p rno-miR-34a-5p rno-miR-141-3p rno-miR-146b-5p
